Organism: Homo sapiens
Source: Harmonizome dataset CCLE Cell Line Gene Mutation Profiles
Set type: cell line
Association: gene-cell line associations by mutation of gene in cell line
Measurement: gene mutation by hybrid capture sequencing

Genes (169):
PINK1, SETDB1, NCOA3, CD40LG, HDAC2, ULK4, PAX7, PAX3, ACVR2A, NF1, SERPINA12, TET1, CACNA1F, RPS6KA5, FANCI, CYP1B1, TNFRSF10B, FBN1, MAPK4, MAP3K1, ANKK1, STK25, MLH1, NUP133, TRIM33,
CTNNA2, PRKD3, GRIA3, FBN2, AMER1, ADGRB3, RUNX2, TP63, HNF1A, NOVA1, ERBB4, JUND, PAK3, ACVR1B, DGKB, WIF1, CNTN1, CLTCL1, ACACA, ADAM28, ARID1A, CHD1, FLI1, NCAM1, EPHA3,
PBX1, NPR1, ALPK2, NFATC1, CACNB2, TP53, RIPK1, PXK, FLNC, CAD, KLK7, VEGFC, RB1, RIMS2, COQ8A, PHF3, TPM3, MRTFA, TSHR, AKAP9, RECQL4, GPHN, CNTN6, ATP13A5, PDE4DIP,
TRIO, IGF1R, CSPG4, SGK1, IL1RN, NAV3, LRRC7, AFF3, TNFAIP3, PTPRC, MSH6, LRRC2, MSH3, UNC79, ATF2, COL3A1, RUNX1, NUP98, TG, PIK3R4, TTN, LTK, PIK3C3, PML, RUNX1T1,
KAT6A, ASTN1, VPS13B, LMTK2, MAML2, MFSD2A, FOXE1, FSCB, LRP1B, FLNA, CEP43, PRKDC, TACC3, SERPINB1, PKHD1, CSNK1A1L, SRPK1, LRP2, TRRAP, AKAP12, DST, MYLK2, WT1, NKD2, PTCH2,
EPHA4, RBL2, SMAD4, EIF2B5, GLI2, HDLBP, FGFR3, ILK, MLLT6, EIF2AK4, MAML3, NR1H2, MAP2K1, EP300, ADAM17, CREB3L2, SORL1, RASGRF2, CDK11B, ZNF423, MAX, TCF3, PRKCB, GUCY2C, APC,
LAMA1, FN1, BRD2, CHD8, ADAMTSL3, CSF3R, DNAH8, USP6, AFDN, CIT, SCYL2, MKRN3, NR2F1, MAP3K14, NEK3, PAK1, PRKACB, MAPKAPK5, PGGT1B

Set: NCIH510
Small cell lung cancer cell line. (BRENDA Tissue and Enzyme Source Ontology, BTO_0003023)
